GO term: zygote asymmetric cell division
Species: Arabidopsis thaliana
Database: Gene Ontology annotations
Description: The division of the zygote into two daughter cells that will adopt developmentally distinct potentials.
Identifier: GO:0010070
Parent terms: is a asymmetric cell division
Child terms with annotated genes: zygote asymmetric cytokinesis in embryo sac (3)
Aspect: biological process
Evidence codes: IBA biological aspect of ancestor; IMP mutant phenotype

Genes annotated directly (4):
- AT2G01210 (Leucine-rich repeat protein kinase family protein): involved in, IMP PMID:27014878; IBA
- LNO1 (Nuclear pore complex protein): acts upstream of or within, IMP PMID:22898497 | involved in, IBA
- AT1G66830 (Leucine-rich repeat protein kinase family protein): involved in, IBA
- AT1G25320 (Leucine-rich repeat protein kinase family protein): involved in, IBA

Further genes annotated to more specific terms (2):
CMT3 MET1
